Set: BETHANIDINE
Species: Homo sapiens
Database: Harmonizome dataset DGIdb Drug Targets 2026
Link: https://dgidb.org/results?searchType=drug&searchTerms=BETHANIDINE
Set type: drug
Association: protein-drug associations by data aggregation and curation
Measurement: association by data aggregation

Genes (8):
- ADRA2B (adrenoceptor alpha 2B)
- ADRA1B (adrenoceptor alpha 1B)
- ADRA1D (adrenoceptor alpha 1D)
- ADRA2A (adrenoceptor alpha 2A)
- ADRA2C (adrenoceptor alpha 2C)
- ADRA1A (adrenoceptor alpha 1A)
- SLC6A2 (solute carrier family 6 member 2)
- ADRB1 (adrenoceptor beta 1)
